KCNJ5-AS1 (Homo sapiens): relations recorded in curated interaction databases

KCNJ5-AS1 interacts with APP (BioGRID) [PMID 21832049]; DDX39A (BioGRID) [PMID 32393512]; DNAJB5 (BioGRID) [PMID 33961781]; EFHC1 (IntAct/BioGRID) [PMID 32296183]; FBXO44 (IntAct/BioGRID) [PMID 32296183]; FRS3 (IntAct/BioGRID) [PMID 32296183]; GPSM3 (IntAct/BioGRID) [PMID 32296183]; PLEKHF2 (IntAct/BioGRID) [PMID 32296183]; TLX3 (IntAct/BioGRID) [PMID 32296183].